Set: Noonan syndrome BRAF
Species: Homo sapiens
Database: Enrichr library Rare Diseases GeneRIF ARCHS4 Predictions
Set type: genes associated with a disease
Resource: https://www.ncbi.nlm.nih.gov/gene/about-generif

Genes (200):
MYH9, LASP1, PKM, TAF15, SBF1, WDR26, PIP5K1A, CNOT1, EIF4H, TCF20, HK1, ILRUN, PABPC1, TASOR2, CDC42BPB, UBQLN1, BLTP2, DIAPH1, IGF2R, PPP6R1, U2AF2, NACC1, AP2B1, EIF4G1, RCOR1,
MFN2, RAB35, ACTR2, NUP153, SP1, HNRNPL, HNRNPUL2-BSCL2, CMTR1, CDC50A, HIRA, YKT6, USP32, SUPT6H, SMARCD2, HNRNPU, TATDN2, ISY1-RAB43, ARF3, MAFG, CPSF7, UBE3C, UBR4, STK24, LMNB2, B4GALT5,
MAPKAPK2, DYNC1H1, PABPC4, MYO9B, AKT1, PICALM, ELF4, DDX42, SNRNP200, HNRNPUL1, ADIPOR2, FLII, HUWE1, SENP3, STRN4, HDGF, FAM120A, TRIM25, UBTF, DNAJC5, NUFIP2, MTPN, WDR1, LMNB1, CHMP4B,
PATL1, USP12, CLTC, RAD23B, FUBP3, EIF3B, SH3BP5L, AFF4, KDM5C, ARCN1, LRRC59, KDM3B, ATXN1L, KPNB1, NSUN2, TM9SF3, CHD4, TAOK2, RALGAPB, EIF4B, DCAF15, PPTC7, GNA13, POLR2A, SLC7A1,
IPO7, IRAK1, TLN1, PURB, UBP1, EIF3A, UBE2E1, INCENP, ABCC1, HNRNPUL2, ZNF664, ATP11B, ARHGEF2, MAPKAP1, HTT, PPP1R9B, TPM4, TRRAP, CARM1, SF1, USP19, ATXN2L, ZDHHC7, TRAPPC10, MCM3AP,
SSRP1, KDM2A, KHSRP, CANX, ETF1, LARP1, DENND5A, UPF1, GLYR1, SEC61A1, CCAR2, PBX2, SEC16A, INPPL1, ARHGEF11, PLEKHM2, OXSR1, PRPF19, XPOT, JOSD1, NFE2L1, SREBF2, PANK3, TRIP12, ZNF592,
CSDE1, POM121, PI4K2B, ARFGEF2, TNIP1, SMG5, RNF169, ESYT2, GCN1, FAM168B, EEF2, NUP205, SEPTIN9, ZFP91, SMARCD1, ANKRD52, ATXN7L3, ZDHHC20, TMEM63B, UHMK1, GNB1, GATAD2A, GANAB, APH1A, GTF3C1,
ARHGAP35, DLST, YWHAG, RAPGEF1, USP24, PRPF8, PRRC2A, ATP13A3, ACIN1, HDLBP, PPP3R1, YBX1, DHX38, NOP9, MED13L, ADAR, PTBP1, WDR82, ZDHHC5, BAG6, DDB1, SZRD1, STRN, MED13, GPR107
